RFX7
Homo sapiens, miEAA, miRTarBase mature

microRNAs (17):
- hsa-miR-454-3p
- hsa-miR-130b-3p
- hsa-miR-1287-5p
- hsa-miR-301a-3p
- hsa-miR-32-3p
- hsa-miR-130a-3p
- hsa-miR-30b-5p
- hsa-miR-205-5p
- hsa-miR-561-3p
- hsa-miR-4295
- hsa-miR-26b-5p
- hsa-miR-1277-5p
- hsa-miR-320a-3p
- hsa-miR-29c-3p
- hsa-miR-3135b
- hsa-miR-301b-3p
- hsa-miR-3666
